Organism: Sus scrofa
Source: Gene Ontology annotations
Aspect: biological process
Evidence codes: IEA electronic annotation

Genes annotated directly (2):
- WDR82 (WD repeat domain 82): involved in, IEA
- ZC3H4 (zinc finger CCCH-type containing 4): involved in, IEA

Further genes annotated to more specific terms (34):
- MAGOHB (mago homolog B, exon junction complex subunit)
- EXOSC7 (exosome component 7)
- INTS10 (integrator complex subunit 10)
- EXOSC4 (exosome component 4)
- EXOSC2 (exosome component 2)
- INTS4 (integrator complex subunit 4)
- INTS3 (integrator complex subunit 3)
- INTS6 (integrator complex subunit 6)
- INTS12 (integrator complex subunit 12)
- A0A8W4FAS7
- INTS11 (integrator complex subunit 11)
- INTS2 (integrator complex subunit 2)
- INTS5 (integrator complex subunit 5)
- INTS8 (integrator complex subunit 8)
- EXOSC3 (exosome component 3)
- INTS14 (integrator complex subunit 14)
- EXOSC9 (exosome component 9)
- INTS1 (integrator complex subunit 1)
- MAGOH (mago homolog, exon junction complex subunit)
- INTS7 (integrator complex subunit 7)
- PPP2R1A (protein phosphatase 2 scaffold subunit Aalpha)
- RBX1 (ring-box 1)
- PPP2CA (protein phosphatase 2 catalytic subunit alpha)
- ZCCHC7 (zinc finger CCHC-type containing 7)
- SWT1 (SWT1 RNA endoribonuclease homolog)
- DIS3 (DIS3 homolog, exosome endoribonuclease and 3'-5' exoribonuclease)
- ARMC5 (armadillo repeat containing 5)
- INTS15 (integrator complex subunit 15)
- HNRNPM
- INTS9 (integrator complex subunit 9)
- INTS13 (integrator complex subunit 13)
- EXOSC6 (exosome component 6)
- EXOSC8 (exosome component 8)
- XRN1 (5'-3' exoribonuclease 1)

GO term: nuclear RNA surveillance
A process that identifies and degrades defective or aberrant RNAs within the nucleus.
Identifier: GO:0071027
Synonyms: nuclear aberrant RNA catabolic process; nuclear RNA quality control
Parent terms: is a RNA surveillance
Child terms with annotated genes: nuclear mRNA surveillance (13); nuclear polyadenylation-dependent rRNA catabolic process (6); nuclear polyadenylation-dependent snoRNA catabolic process (1); nuclear polyadenylation-dependent snRNA catabolic process (1); TRAMP-dependent tRNA surveillance pathway (6); nuclear polyadenylation-dependent CUT catabolic process (1); RNA polymerase II transcription initiation surveillance (19)
